# xcr1

Organism: Homo sapiens
Source: Harmonizome dataset GeneRIF Biological Term Annotations
Set type: biological term
Association: gene-biological term associations from literature-supported statements describing functions of genes
Measurement: association by literature curation

chemokine (C motif) receptor 1. The protein encoded by this gene is a chemokine receptor belonging to the G protein-coupled receptor superfamily. The family members are characterized by the presence of 7 transmembrane domains and numerous conserved amino acids. This receptor is most closely related to RBS11 and the MIP1-alpha/RANTES receptor. It transduces a signal by increasing the intracellular calcium ions level. The viral macrophage inflammatory protein-II is an antagonist of this receptor and blocks signaling. Two alternatively spliced transcript variants encoding the same protein have been found for this gene. [provided by RefSeq, Jul 2008] (NCBI Entrez Gene Database, 2829)

Genes (6):
- CD8A (CD8 subunit alpha)
- ITGAE (integrin subunit alpha E)
- ITGAX (integrin subunit alpha X)
- THBD (thrombomodulin)
- XCL1 (X-C motif chemokine ligand 1)
- XCR1 (X-C motif chemokine receptor 1)
